Gene set: ANKRD10-IT1
Species: Homo sapiens
Database: Enrichr library lncHUB lncRNA Co-Expression
Set type: genes whose expression correlates most with the named gene across public RNA-seq samples
Resource: https://amp.pharm.mssm.edu/lnchub/

Genes (100):
AGO3 ANKAR ANKRD10 ANKRD36 ANKRD36B ANKRD61 ARID1B ATAD2B BAZ2B BCLAF3 BDP1 BIRC6 BRWD1 BTAF1 C11orf65 CARF CCDC14 CCDC66 CCNT2 DDX17 DGKH EBLN2 FRYL FSIP2 GCNT7
HELZ INO80D INTS6 KMT2C LCOR MAP3K2 MBD5 MON2 MYSM1 N4BP2L2 NAA16 NFAT5 NHLRC2 NKTR NUFIP2 OCLM OGT PAN3 PHC3 PHIP POU5F2 PRP4K PUS7L RASA2 RBM12B
RBM26 RBM33 RBM39 RC3H1 SHPRH SMG1 SPDYE1 SPDYE16 SPDYE5 SREK1 TAS2R13 TAS2R19 TAS2R20 TAS2R3 TAS2R30 TAS2R31 TAS2R4 TAS2R46 TAS2R50 TMEM161B TNRC6B TPP2 TRIM13 TSSK4 TYW5
UBN2 USP34 USP45 VPS13A VPS13B VPS13C WDR27 XPO4 ZBTB37 ZFC3H1 ZMYM2 ZNF141 ZNF207 ZNF26 ZNF292 ZNF326 ZNF451 ZNF460 ZNF493 ZNF518A ZNF678 ZNF782 ZNF808 ZNF81 ZNF852
